# aerotaxis

Organism: Caenorhabditis elegans
Source: Gene Ontology annotations
Aspect: biological process
Evidence codes: IMP mutant phenotype

The directed movement of a motile cell or organism in response to environmental oxygen.

Genes annotated directly (3):
- gcy-35 (Guanylate cyclase domain-containing protein;Soluble guanylate cyclase gcy-35): involved in, IMP PMID:15220933
- tax-4 (Cyclic nucleotide-gated channel): involved in, IMP PMID:15220933
- tax-2 (Cyclic nucleotide-binding domain-containing protein): involved in, IMP PMID:15220933

Identifier: GO:0009454
Synonyms: taxis in response to atmospheric oxygen
Parent terms: is a chemotaxis; is a energy taxis
